Organism: Danio rerio
Source: Gene Ontology annotations
Aspect: molecular function
Evidence codes: IBA biological aspect of ancestor

Genes annotated directly (2):
- slc5a3a (solute carrier family 5 member 3a): enables, IBA
- slc5a3b (solute carrier family 5 member 3b): enables, IBA

GO term: myo-inositol:sodium symporter activity
Enables the transfer of a solute or solutes from one side of a membrane to the other according to the reaction: myo-inositol(out) + Na+(out) = myo-inositol(in) + Na+(in).
Identifier: GO:0005367
Parent terms: is a myo-inositol transmembrane transporter activity; is a solute:sodium symporter activity
